GO term: phenol-containing compound catabolic process
Species: Candida tropicalis MYA-3404
Database: Gene Ontology annotations
Description: The chemical reactions and pathways resulting in the breakdown of a phenol, any compound containing one or more hydroxyl groups directly attached to an aromatic carbon ring.
Identifier: GO:0019336
Synonyms: phenol-containing compound breakdown; phenol-containing compound catabolism; phenol-containing compound degradation
Parent terms: is a catabolic process; is a phenol-containing compound metabolic process
Child terms with annotated genes: catechol-containing compound catabolic process (1)
Aspect: biological process
Evidence codes: IEA electronic annotation

Genes annotated directly (1):
- CTRG_03917 (uncharacterized protein): acts upstream of or within, IEA

Further genes annotated to more specific terms (1):
- CTRG_00171 (uncharacterized protein)
